# e-64

Organism: Homo sapiens
Source: DSigDB
Evidence: ChEMBL activity

Targets (1):
- CBX1 (chromobox 1): Potency 6.0 nM
